Organism: Homo sapiens
Source: Human Phenotype Ontology gene annotations

Genes with this phenotype in their diseases (2):
- POR (cytochrome p450 oxidoreductase): Antley-Bixler syndrome with genital anomalies and disordered steroidogenesis (OMIM:201750); Congenital adrenal hyperplasia due to cytochrome P450 oxidoreductase deficiency (ORPHA:95699, occasional)
- CYP19A1 (cytochrome P450 family 19 subfamily A member 1): Aromatase deficiency (ORPHA:91, very frequent)

Phenotype: Maternal virilization in pregnancy
Virilization (deepening of voice, facial hirsutism and scalp hair loss) with onset during pregnancy (usually towards the end of the first trimester) and regression several months post-partum.
Identifier: HP:0008072
Parent terms: is a Pregnancy history
